Organism: Homo sapiens
Source: Rat Genome Database disease ontology annotations
Evidence codes: IAGP association of genotype and phenotype

Genes annotated directly (1):
- FGF17 (fibroblast growth factor 17): IAGP from ClinVar; IAGP from OMIM; IAGP from ClinVar PMID:23643382; 1 more

Disease: hypogonadotropic hypogonadism 20 with or without anosmia
A hypogonadotropic hypogonadism that has material basis in heterozygous mutation in the FGF17 gene on chromosome 8p21, sometimes in association with mutations in other genes.
Identifier: DOID:0090082
Synonyms: FGF17-related disorder; HH20
Parent terms: is a autosomal dominant disease; is a hypogonadotropic hypogonadism; is a Olfaction Disorders
